# Prmt5 (protein arginine N-methyltransferase 5)

Organism: Mus musculus
Source: TransmiR v3, ChIP-seq

Level 1: binding at a predicted promoter (1):
mmu-mir-6236
